Gene list: MP:0001144 vagina atresia
Species: Mus musculus
Database: Enrichr library MGI Mammalian Phenotype 2017
Set type: genes associated with a phenotype

Genes (13):
- Ar (androgen receptor)
- Bmf (BCL2 modifying factor)
- Cdkn1c (cyclin dependent kinase inhibitor 1C)
- Cga (glycoprotein hormones, alpha subunit)
- Dhx58 (DExH-box helicase 58)
- Epha1 (Eph receptor A1)
- Fshr (follicle stimulating hormone receptor)
- Gpc3 (glypican 3)
- Igf2r (insulin-like growth factor 2 receptor)
- Kitl (kit ligand)
- Mertk (MER proto-oncogene tyrosine kinase)
- Pax8 (paired box 8)
- Vangl2 (VANGL planar cell polarity 2)
